GO term: dentinogenesis
Species: Danio rerio
Database: Gene Ontology annotations
Description: The process whose specific outcome is the formation of dentin, the mineralized tissue that constitutes the major bulk of teeth. Dentin may be one of three types: primary dentin, secondary dentin, and tertiary dentin.
Identifier: GO:0097187
Synonyms: dentin development; dentine development
Parent terms: is a odontogenesis of dentin-containing tooth; is a anatomical structure formation involved in morphogenesis
Aspect: biological process
Evidence codes: IMP mutant phenotype

Genes annotated directly (1):
- sp7 (Sp7 transcription factor): acts upstream of or within, IMP PMID:29409769
